Phenotype: Thyroid adenoma
Species: Homo sapiens
Database: Human Phenotype Ontology gene annotations
Description: The presence of a adenoma of the thyroid gland.
Identifier: HP:0000854
Parent terms: is a Neoplasm of the thyroid gland
Child terms with annotated genes: Hurthle cell thyroid adenoma (3)

Genes with this phenotype in their diseases (9):
- APC (APC regulator of Wnt signaling pathway): Attenuated familial adenomatous polyposis (ORPHA:220460, occasional)
- CASP10 (caspase 10): Autoimmune lymphoproliferative syndrome (ORPHA:3261, very rare)
- CDKN1B (cyclin dependent kinase inhibitor 1B): Multiple endocrine neoplasia type 4 (ORPHA:276152, frequent)
- FAS (Fas cell surface death receptor): Autoimmune lymphoproliferative syndrome (ORPHA:3261, very rare)
- FASLG (Fas ligand): Autoimmune lymphoproliferative syndrome (ORPHA:3261, very rare)
- MEN1 (menin 1): multiple endocrine neoplasia type 1 (OMIM:131100)
- MSH3 (mutS homolog 3): MSH3-related polyposis (ORPHA:480536, frequent); familial adenomatous polyposis 4 (OMIM:617100, 1/4)
- PIK3CA (phosphatidylinositol-4,5-bisphosphate 3-kinase catalytic subunit alpha): Cowden syndrome 5 (OMIM:615108)
- PTEN (phosphatase and tensin homolog): Cowden syndrome 1 (OMIM:158350)

Further genes annotated to more specific terms (2):
HEPACAM, CDC73
